# U6atac snRNP

Organism: Sus scrofa
Source: Gene Ontology annotations
Aspect: cellular component
Evidence codes: IEA electronic annotation

A ribonucleoprotein complex that contains small nuclear RNA U6atac, the Lsm2-8 heptameric ring complex, as well as several proteins that are unique to the U6atac snRNP, most of which remain associated with the U6atac snRNA both while the U6atac snRNP is free or assembled into the U4atac/U6atac snRNP or into a series of spliceosomal complexes.

Genes annotated directly (1):
- SART3 (spliceosome associated factor 3, U4/U6 recycling protein): colocalizes with, IEA

Complexes and other annotated entities (1):
- snRNA (ENSSSCG00005000393.1): part of, IEA

Identifier: GO:0005691
Synonyms: snRNP U6atac
Parent terms: is a spliceosomal snRNP complex
